NONHSAG043050
Homo sapiens, miEAA, NPInter mature

microRNAs (25):
hsa-miR-186-3p, hsa-miR-329-3p, hsa-miR-199b-5p, hsa-miR-5688, hsa-miR-433-3p, hsa-miR-199a-5p, hsa-miR-6088, hsa-miR-377-3p, hsa-miR-5195-3p, hsa-miR-143-3p, hsa-miR-582-3p, hsa-miR-4262, hsa-miR-145-3p, hsa-miR-539-3p, hsa-miR-4644, hsa-miR-543, hsa-miR-129-5p, hsa-miR-4770, hsa-miR-155-3p, hsa-miR-365b-3p, hsa-miR-365a-3p, hsa-miR-495-3p, hsa-miR-181b-3p, hsa-miR-371a-3p, hsa-miR-362-5p
